Gene set: translation factor activity, RNA binding (GO:0008135)
Species: Caenorhabditis elegans
Database: WormEnrichr library GO Molecular Function 2018
Set type: genes annotated to a Gene Ontology molecular function

Genes (35):
eif-2Bepsilon, eif-3.G, iffb-1, eif-2alpha, eif-3.C, tufm-1, ifg-1, eif-3.K, eif-2gamma, egl-45, eif-3.B, cgp-1, eef-1A.1, eif-1, cpb-1, eif-3.L, slfl-5, cpb-2, Y119D3B.14, drr-2, C03H5.5, tsfm-1, eif-3.E, eif-3.F, eif-3.H,
eef-1A.2, eif-2A, gfm-1, efsc-1, eif-2D, fog-1, cpb-3, tufm-2, hbs-1, eif-3.D
